# Dendritic cell, Prostate, Prostate Cancer

Organism: Homo sapiens
Source: CellMarker 2.0
Tissue: Prostate
Condition: Prostate Cancer

Marker genes (1):
- ITGAX (integrin subunit alpha X): review (PMID 34168052)

Cell Ontology: CL:0000451
Papers: A Subset of Localized Prostate Cancer Displays an Immunogenic Phenotype Associated with Losses of Key Tumor Suppressor Genes. Clinical cancer research : an official journal of the American Association for 2021 (PMID 34168052)
